Organism: Rattus norvegicus
Source: Alliance of Genome Resources disease annotations
Evidence codes: IEA electronic annotation

Associated genes (1):
- Colec11 (collectin sub-family member 11): implicated via orthology, IEA based on COLEC11 (Hsa)

Disease: 3MC syndrome 2
A 3MC syndrome that has material basis in autosomal recessive inheritance of homozygous mutation in the collectin subfamily member 11 gene (COLEC11) on chromosome 2p25.
Identifier: DOID:0060576
Synonyms: 3MC2; Carnevale Krajewska Fischetto syndrome; Carnevale Syndrome; COLEC11-RELATED CONDITION; oculo-skeletal-abdominal syndrome; OSA Syndrome
Parent terms: is a 3MC syndrome; is a ptosis; is a cryptorchidism; is a strabismus; is a Congenital Hip Dislocation
